Organism: Homo sapiens
Source: GenCC gene-disease validity submissions

Genes (1):
- IL6R (interleukin 6 receptor): moderate (autosomal recessive, Ambry Genetics); limited (autosomal recessive, ClinGen) PMID:31235509 PMID:31778705; strong (autosomal recessive, Labcorp Genetics (formerly Invitae)) PMID:14680981 PMID:15306846; moderate (autosomal recessive, PanelApp Australia) PMID:31235509

Disease: hyper-IgE recurrent infection syndrome 5, autosomal recessive
Identifier: MONDO:0030069
